Organism: Gallus gallus
Source: Gene Ontology annotations
Aspect: biological process
Evidence codes: IDA direct assay; IEA electronic annotation

Genes annotated directly (2):
- MSTN (myostatin): involved in, IDA (occurs in skeletal muscle satellite cell; occurs in pectoralis major; occurs in biceps femoris) PMID:17362950
- MEGF10 (multiple EGF like domains 10): involved in, IEA

Further genes annotated to more specific terms (6):
BMP10 CCN3 MUSTN1 NAA35 NOTCH1 TGFB2

GO term: muscle cell proliferation
The expansion of a muscle cell population by cell division.
Identifier: GO:0033002
Synonyms: myocyte proliferation
Parent terms: is a cell population proliferation
Child terms with annotated genes: striated muscle cell proliferation (5); smooth muscle cell proliferation (2)
